# FOXA2 (forkhead box A2) (part 7 of 11)

Organism: Homo sapiens
Source: UniBind robust binding sites
Method: ChIP-seq peaks with a well-placed motif match, within 1000 bases of a transcription start site; from most of the collection's experiments

Genes with a site, most supported first, continued:
MUC15, LIN7C, BDNF-AS, EEF1A1P47, FSHB, RCN1, C11orf91, FBXO3, CAPRIN1, APIP, CD44, CD44-DT, SLC1A2, ENSG00000215380, IFTAP, LOC100419712, LINC01499, LINC02741, HNRNPKP3, API5, TTC17, AC087276.2, AC010768.2, ENSG00000255267, AC127035.1,
AC018410.2, ENSG00000290402, OR5I1, OR10AK1P, ENSG00000290744, OR5M3, ENSG00000284732, ENSG00000254953, SSRP1, CTNND1, ENSG00000233499, AP002358.1, CBLIF, TCN1, ENSG00000270929, MS4A8, PTGDR2, SAXO4, LOC105369329, SYT7, RPLP0P2, MYRF-AS1, TMEM258, FEN1, MIR611,
FADS1, SCGB1D2, AP003306.1, MIR6747, LRRN4CL, POLR2G, SNHG1, SNORD25, PTTG1P2, ENSG00000256181, PLAAT3, ENSG00000256280, NAA40, CATSPERZ, PRDX5, TRMT112, AP003774.1, MEN1, EHD1, MIR194-2HG, ENSG00000254455, SLC22A20P, DPF2, AP000769.6, LTBP3,
AP006287.2, CNIH2, ENSG00000245156, CD248, B4GAT1, DPP3, ENSG00000255517, RNU4-39P, TOP6BL, ACY3, TCIRG1, ENSG00000289908, GAL, AP002336.2, FAM86C1P, ENSG00000291186, ALG1L9P, ENSG00000256098, POLD3, ENSG00000227615, RNF169, ARRB1, GDPD5, AP001922.2, ENSG00000255280,
RNA5SP344, LINC02757, ENSG00000204529, ENSG00000290785, AP003119.1, ENSG00000255409, THRSP, KCTD21-AS1, NARS2-AS1, AP003464.1, MTND6P25, AP002802.1, FAM181B, AP000893.2, PCF11, ENSG00000255311, TMEM126A, AP003128.1, ENSG00000288809, LOC101929104, RNU6-1135P, NOX4, ENSG00000279248, ENSG00000279697, ENSG00000261645,
MIR4490, FAT3, DEUP1, ENSG00000278953, ENSG00000255515, IZUMO1R, C11orf97, ENSG00000255666, AMOTL1, ENSG00000255502, CNTN5, ENSG00000255059, LOC102723838, CARD16, ENSG00000255221, ENSG00000290797, ENSG00000254767, ALKBH8, ENSG00000287245, ENSG00000270423, ENSG00000289465, LINC02550, POU2AF1, ENSG00000255286, BCO2,
LOC105369496, NCAM1, TTC12, HTR3B, C11orf71, NXPE1, LINC02702, ENSG00000235910, PAFAH1B2, FXYD2, CD3D, KMT2A, TTC36, ENSG00000255422, AP004609.1, CENATAC, ENSG00000255121, NLRX1, NHERF4, CBL, TBCEL, AP002762.3, CRTAM, BSX, ENSG00000255342,
LOC124900305, RNU1-21P, OR8G1, HEPACAM, SLC37A2, ENSG00000149557, ACRV1, LOC105369558, KIRREL3, MIR6090, RPL34P21, AP002856.2, RNU6ATAC12P, ENSG00000279090, IGSF9B, ENSG00000290285, NINJ2, LINC00940, ENSG00000250770, ENSG00000280202, PARP11, CD9, PLEKHG6, TNFRSF1A, LTBR,
SCARNA10, AC006064.5, GPR162, MIR200CHG, C1R, RBP5, ENSG00000290059, ENSG00000255977, ENSG00000288954, RIMKLB, ENSG00000256904, ENSG00000291254, ENSG00000256582, MAGOHB, STYK1, TAS2R7, TAS2R50, MANSC1, RPL37AP9, MIR614, AC007688.3, HEBP1, AC023790.2, FAM234B, ENSG00000256650,
STRAP, SUPT16HP1, SLCO1B3, SLCO1A2, ENSG00000256371, BCAT1, AC019209.2, BHLHE41, INTS13, FGFR1OP2, MED21, ENSG00000256056, RN7SKP15, ENSG00000255951, AC012150.1, AC009318.2, AC023511.3, DDX11, DDX11-AS1, RPL13AP22, AMN1, AMN1-AS1, ENSG00000256372, ENSG00000256987, BICD1,
AC023158.2, ALG10, LINC02471, LOC105369736, PDZRN4, ENSG00000257228, RNA5SP360, AC090630.1, ENSG00000257225, LOC400026, RNA5SP361, SENP1, OR5BJ1P, OR8S1, PRKAG1, ENSG00000277672, ENSG00000257954, AQP5-AS1, ENSG00000257531, RPL26P33, LARP4, RPL35AP29, GALNT6, OR7E47P, ENSG00000257137,
LINC00592, KRT86, ENSG00000257830, KRT6C, ENSG00000257343, BTBD10P1, ENSG00000258071, ENSG00000257404, ENSG00000258074, ENSG00000258016, PFDN5, ENSG00000288663, AAAS, AC076968.1, ENSG00000274817, ENSG00000277129, HOXC5, ENSG00000289854, MUCL1, ENSG00000290813, OR6C68, ORMDL2, SARNP, MMP19, RPL41,
ATP5F1B, PRIM1, SDR9C7, LINC03235, LINC02388, LRIG3, RNU1-83P, ENSG00000258117, LOC100419700, AC025576.1, RNU6-1009P, AC025262.4, AC026124.2, RPSAP52, HELB, RAB11AP2, LINC02408, AC078777.1, ENSG00000256664, AC127894.1, CPSF6, RNU4-65P, LOC124900332, AC089984.1, TPH2,
AC090503.2, RNU6-1012P, CSRP2, ENSG00000238842, LIN7A, ENSG00000258026, ENSG00000258193, ENSG00000258815, ENSG00000257912, AC024941.1, ENSG00000257820, ATP2B1, ENSG00000286021, ENSG00000258148, LINC02823, AC123512.1, SOCS2-AS1, RN7SL630P, CEP83-DT, ENSG00000257847, MIR3685, RNU6-247P, ENSG00000285030, AC007656.4, PAFAH1B2P2,
AC016152.1, ACTR6, GAS2L3, ENSG00000258230, AC079907.1, PMCH, ENSG00000281344, AC012555.2, UQCC6, AC089983.2, SLC41A2, NUAK1, AC079385.2, PWP1, PRDM4, ASCL4, FICD, SELPLG, ARPC3, RNA5SP373, LOC124903094, ADAM1B, AC004217.1, ENSG00000257658, AC004551.1,
CFAP73, LOC105369995, TBX5, AC009387.1, MIR4472-2, MAP1LC3B2, AC125603.3, SPRING1, ENSG00000256311, AC002563.1, PXN, RPS20P31, ENSG00000239881, SRSF9, RNF10, LOC128071547, AC069234.4, C12orf43, CAMKK2, CFAP251, ENSG00000289831, HIP1R, AC027290.1, ENSG00000280138, PITPNM2,
ENSG00000247373, RNU6-927P, BRI3BP, TOMM6P1, AC079949.2, AC061709.2, AC117373.2, ENSG00000279478, ENSG00000222438, ENSG00000279940, AC131009.2, ENSG00000279480, ENSG00000256108, ZNF10, PSPC1, ENSG00000260131, ENSG00000233851, ZDHHC20, AL512484.1, C1QTNF9B, RNU6-63P, ENSG00000180389, URAD, RN7SL272P, ENSG00000122043,
ENSG00000232117, AL161893.1, ENSG00000225039, ENSG00000236094, N4BP2L2, RNY1P4, AL161891.1, RNU6-71P, H2ACP1, SERTM1, LINC01048, UFM1, LINC00571, RNY3P9, MIR3168, ENSG00000215480, LOC105370174, FHP1, AKAP11, NRAD1, SIAH3, CPB2, LRRC63, AL157369.1, ITM2B,
ENSG00000223724, ENSG00000235957, ENSG00000289894, RN7SL320P, ENSG00000229906, NEK5, LOC101929657, NEK3, ENSG00000285323, PPIAP26, ENSG00000289475, TARDBPP2, LINC00395, PCDH9-AS1, RPSAP53, BCRP9, ENSG00000281167, LINC00561, ENSG00000287018, LOC124903183, RPL7P44, SLAIN1, ENSG00000226670, LINC01068, AL137781.1,
AL356313.1, MIR4500, LINC00373, MIR18A, MIR17, MIR19A, MIR19B1, ENSG00000292285, ENSG00000236240, AL354811.2, RNA5SP36, LINC00391, DNAJC3-DT, AL138955.1, CLYBL-AS2, AL355338.1, ENSG00000234354, FGF14-IT1, FGF14-AS2, FGF14, AL138701.2, RNA5SP39, ENSG00000229938, AL355974.2, NAXD,
NAXD-AS1, MCF2L, ADPRHL1, RASA3, CHAMP1, OR4K2, OSGEP, APEX1, PIP4P1, ENSG00000258810, AL161668.4, RN7SL650P, TRAV21, TRAV36DV7, TRAJ22, TRAJ21, MRPL52, MIR4707, PSMB5, CDH24, LOC105370705, SLC7A8, BCL2L2, BCL2L2-PABPN1, PCK2,
MDP1, ENSG00000260669, CIDEB, LOC124903413, AL110292.1, RPL12P5, AL121852.1, ENSG00000258886, ENSG00000258474, ARHGAP5, ENSG00000258655, RNU6-7, AL161665.2, RNU6-8, ENSG00000240463, ENSG00000258493, SEPTIN7P1, MRPL57P8, AL133163.2, QRSL1P3, ENSG00000257720, ENSG00000258591, GEMIN2, PNN, AL121809.2,
LOC124903416, FANCM, LINC02303, LOC100422641, RNU6-189P, SOS2, LOC105370489, LOC124903423, ABHD12B, STYX, LINC02331, LOC124903317, OTX2-AS1, AL355834.1, ENSG00000258692, SYT16, ENSG00000186369, RNU7-116P, AL122035.1, SPTB, ENSG00000288779, RPPH1-2P, GPX2, RPL21P7, ENSG00000259078,
AL355076.2, GPHN, PLEKHH1, ENSG00000274666, RN7SL108P, ENSG00000287385, SLC39A9, SRSF5, ENSG00000270610, PCNX1, AC004825.2, ENSG00000259079, LOC124903342, ENSG00000259109, ENSG00000133961, AL049780.1, FOS, ALKBH1, SLIRP, ENSG00000259106, DIO2, ENSG00000258915, RPL17P3, ENSG00000284959, AL136040.2,
GTF2A1, GTF2A1-AS1, LINC02316, ENSG00000258826, ENSG00000283627, NRDE2, CALM1, TTC7B-AS2, SNORA11B, LGMN, SERPINA9, GSC, ENSG00000285205, ENSG00000275033, RNU2-33P, ENSG00000259059, AL137786.3, AL158800.1, ENSG00000258560, SNORD113-6, SNORD114-5, LOC124903418, ENSG00000259023, TRAF3, ENSG00000259374,
ENSG00000270705, MARK3, COA8, AL049840.6, TMEM179, SIVA1, AL928654.2, ENSG00000230157, IGHV3-76, AC090983.1, ENSG00000224078, GABRA5, ENSG00000260174, FAN1, MIR211, TRPM1, LOC124900367, ACTG1P15, TUBAP11, NUTF2P6, ENSG00000261635, AC023908.1, PLCB2, RMDN3, INO80,
RTF1, EHD4, PLA2G4E-AS1, ENSG00000260571, AC018362.2, UBR1, ENSG00000284772, RNU6-354P, SERF2, SERINC4, HYPK, FRMD5, AC025430.1, SORD, ENSG00000259418, ENSG00000235390, RNU6-953P, AC091074.2, AC009558.1, SHC4, RN7SL577P, AC013452.2, MIR4716, HDC, GABPB1,
ENSG00000244879, USP50, TRPM7, LOC128092252, RPL32P30, ENSG00000259709, LOC101928499, WDR72, PIGB, PIGBOS1, RN7SL568P, ENSG00000279683, AC012653.2, AC084781.2, ENSG00000282100, MINDY2, MINDY2-DT, AC037433.1, RPS10P22, ENSG00000259513, AC107905.1, AC126323.6, AC087612.1, LACTB, APH1B,
ENSG00000275785, DAPK2-AS1, PCLAF, ENSG00000259316, OAZ2, ENSG00000270690, AC011939.3, RPL9P25, LOC105370873, ENSG00000273851, GLCE, U3, ENSG00000259532, AC064799.2, ENSG00000260173, LOXL1, ENSG00000260103, EDC3, COX5A, SCAMP5, PPCDC, NEIL1, ENSG00000275645, ENSG00000261714, PTPN9,
ETFA, CRABP1, ENSG00000279694, CHRNA5, RNU6-415P, BCL2A1, ARNT2, MESD, TMC3, RAMAC, HDGFL3, HMGB1P43, PDE8A, AGBL1-AS1, AC103871.1, ENSG00000259489, MIR9-3HG, ANPEP, MIR3174, AC103739.1, MAN2A2, UNC45A, PRC1, ENSG00000289066, MCTP2,
AC087477.5, RPL31P55, LINC02253, LOC105371006, AC015722.1, AC022523.1, AC022819.1, LRRC28, ENSG00000259341, CERS3, ENSG00000259586, AC019254.1, RHBDL1, Z97653.1, AC120498.9, JPT2, AC005606.1, TRAF7, AC009065.1, ABCA17P, PRSS22, AC003965.2, AC004233.3, ZNF263, GLIS2-AS1,
HMOX2, NMRAL1, ZNF500, AC020663.3, RBFOX1, ABAT, LITAFD, AC007014.1, AC009121.4, ENSG00000175604, MIR4718, ENSG00000241932, MIR193B, AC009152.6, RPS15A, TMC7, ENSG00000261759, LINC02858, TMC5, VPS35L, ACSM3, LDAF1, ZP2, AC005632.3, ENSG00000260395,
CDR2, CDR2-DT, SCNN1B, COG7, LOC124903667, CCNYL7, AC012317.1, ENSG00000279756, RBBP6, LCMT1-AS2, HS3ST4, KDM8, AC109449.1, KATNIP, GTF3C1, MVP, DOC2A, ORAI3, ZNF668, ZNF843, TGFB1I1, ENSG00000280132, ENSG00000280376, MYLK3, GPT2,
DNAJA2, DNAJA2-DT, ABCC12, AC026470.3, ZNF423, NCOA5LP, LOC100130602, SOD1P2, AC026462.4, MTCH2P4, AC106738.1, ENSG00000260765, MT1E, PLLP, ADGRG1, RNU6-1110P, AC009118.1, RNU6-1155P, CDH8-AS1, ENSG00000259864, ENSG00000260068, ENSG00000261234, TK2, EXOC3L1, TMEM208,
RN7SKP118, CENPT, NRN1L, AC020978.3, ENSG00000279649, RNU4-30P, RNU7-42P, AC009137.1, HAS3, TERF2, AC012184.1, COG4, SF3B3, SNORD111, ENSG00000279122, LOC102723786, AC009097.4, ATXN1L, AP1G1, ZNF821, DHODH, AC009120.5, RNU6-237P, GLG1, CPHXL,
RNA5SP430, RN7SKP233, SYCE1L, AC009139.1, ADAMTS18, AC025284.1, ENSG00000278926, AC009159.2, CMC2, CENPN, ENSG00000286221, PKD1L2, PPIAP51, ENSG00000279294, ENSG00000197943, HSD17B2, MLYCD, COTL1, KIAA0513, ENSG00000289551, CLMB, LINC01082, AC009108.3, ZCCHC14, ZCCHC14-DT,
ENSG00000260498, ENSG00000260420, MVD, SNAI3-AS1, PIEZO1, CDH15, LIAT1, LOC105371430, ENSG00000183688, PRPF8, AC130343.2, WDR81, AC006435.1, ENSG00000279872, OR1A1, OR1R1, OR3A2, TRPV3, PSMB6, CHRNE, ZNF232, ZNF232-AS1, ENSG00000288748, CYB5D1, NAA38,
ENSG00000280046, ENSG00000288993, PFAS, LOC124900396, CCDC42, NTN1, LOC101928266, USP43, AC118755.2, AC118755.1, MYH2, ENSG00000264176, TMEM220, MIR1269B, AC005277.1, ELAC2, LINC02093, AC005224.2, RN7SL792P, TRIM16, ENSG00000251537, AC005324.5, ENSG00000227790, ZSWIM7, RNU6-862P,
ENSG00000265401, COPS3, DRC3, GID4, ATPAF2, ALKBH5, EPN2-AS1, AC124066.1, ENSG00000279251, ULK2, OLA1P2, AC068418.2, ENSG00000266673, LOC124903956, ENSG00000266527, PYY2, RAB34, NEK8, ENSG00000263709, ENSG00000263370, RNU6-920P, AC023389.1, ENSG00000264435, RNY4P13, AC104984.3,
CPD, AC005562.1, ENSG00000248121, ENSG00000290395, AC127024.6, ENSG00000265743, ENSG00000126861, AC005899.5, AC005899.7, AC024614.2, AC005549.1, ENSG00000266981, AC060766.6, ENSG00000267592, MIR2909, AC244093.3, ACACA, SOCS7, EPOP, MLLT6, AC006449.2, MIR4726, PSMB3, MIEN1, ENSG00000265799,
ENSG00000278918, GJD3, LOC105371773, KRT24, KRTAP4-5, KRTAP9-2, KRT15, P3H4, FKBP10, KCNH4, AC099811.4, NAGLU, ENSG00000266929, LOC124900400, ENSG00000267595, DUSP3, FAM215A, TMUB2, SLC25A39, LOC124904009, ITGA2B, MEIOC, KIF18B, ENSG00000267334, ENSG00000267278,
ENSG00000280022, GOSR2, ENSG00000261886, ENSG00000262633, TBKBP1, ENSG00000289599, MIR1203, RNU6-1152P, AC036222.1, HOXB1, HOXB3, HOXB4, PHB1, NGFR, SLC35B1, AC015795.1, AC002401.4, AC021491.4, AC005920.2, NME2, GARS1P1, DGKE, C17orf67, ENSG00000264914, ENSG00000285930,
ENSG00000279207, ENSG00000286788, HSF5, SEPTIN4, TRIM37, LOC124904039, GDPD1, YPEL2, AC091059.1, ENSG00000265313, PTRH2, RNFT1, RNFT1-DT, SEPTIN7P12, RN7SL448P, RPL23AP74, BCAS3-AS1, AC005884.2, ENSG00000289293, RNU6-446P, MIR633, ENSG00000271749, AC005828.5, STRADA, GH1,
TEX2, PECAM1, LRRC37A3, AMZ2P1, ENSG00000264630, AC007448.5, PSMD12, PITPNC1, LOC124904047, RN7SL756P, BPTF, ENSG00000237854, LOC124904048, ENSG00000291214, FAM20A, LINC01482, ABCA9-AS1, ENSG00000278972, ENSG00000267471, LINC01152, SOX9-AS1, SLC39A11, VCF1, AC032019.1, RNA5SP448,
MRPL58, AC022211.1, AC087289.5, ACOX1, TEN1, TEN1-CDK3, SNORD1C, SNORD1B, SNORD1A, RNY4P36, AC005837.4, JMJD6, METTL23, SRSF2, MIR636, MGAT5B, SOCS3, SOCS3-DT, LOC124904072, AC124319.2, NPTX1, RPTOR, ENSG00000289764, AC127496.5, ENSG00000185168,
ACTG1, MCRIP1, NPB, FASN, AC124283.3, AP005262.2, CBX3P2, LPIN2, ENSG00000277447, AP001025.1, DLGAP1-AS3, AP005203.1, LINC00667, LOC124900409, AP000897.1, TOMM20P3, AP005432.1, LINC02856, ENSG00000264503, AP005229.2, LDLRAD4-AS1, RN7SL362P, RNMT, MIMS1, GREB1L,
MIR320C1, MIB1, MIR133A1HG, RPL34P32, AC103987.2, RPS4XP18, AC090912.3, ANKRD29, RPL23AP77, AC090772.2, RNA5SP452, AC023983.2, IMPACT, PPIAP57, ENSG00000188985, DSG2-AS1, LRRC37A7P, ENSG00000289064, ASXL3, ENSG00000267642, ENSG00000280096, AC015967.1, ZNF396, ENSG00000267456, TPGS2,
LOC101927857, ENSG00000289833, RNA5SP454, SETBP1, ENSG00000267097, IER3IP1, ENSG00000267228, RNU6-708P, DYM, ENSG00000264971, ENSG00000202093, SKA1, SS18L2P2, ENSG00000264296, ENSG00000267402, AC006305.1, FECH, MIR122HG, AC105105.4, ENSG00000266946, RNU6-219P, LOC124900406, RPLP0P12, ENSG00000290562, RNU6-116P,
AC090409.2, PIGN, AC100843.1, SERPINB7, CDH19, AC091646.1, LINC02582, CYB5A, ENSG00000283452, ENSG00000275827, ZNF516, ENSG00000279416, NFATC1, ENSG00000267409, RNF126, CIRBP, CIRBP-AS1, TCF3, AC012615.4, ENSG00000279452, CREB3L3, SH3GL1, KDM4B, DUS3L, CAPS,
AC104532.2, RFX2-AS1, GTF2F1, ENSG00000214347, MIR6790, TUBB4A, TNFSF9, RPS27AP19, ENSG00000167774, NDUFA7, HNRNPM, ENSG00000279827, ENSG00000267775, ZNF699, ZNF562, ICAM4, ATG4D, MIR1238, RNU7-140P, SLC44A2, MIR199A1, AC011442.1, PLPPR2, ELAVL3, ZNF439,
ENSG00000248406, ZNF443, ENSG00000268870, MTND2P40, ZNF791, ZNF490, MIR5695, FARSA, RAD23A, LYL1, MIR27A, MIR23A, MIR24-2, BRME1, CC2D1A, SLC1A6, EPHX3, AKAP8, AC005785.1, MIR1470, ENSG00000267594, ANO8, PIK3R2, ENSG00000268173, PDE4C,
ENSG00000213999, NDUFA13, ENSG00000258674, PBX4, ZNF56P, ZNF682, ENSG00000267383, ENSG00000289297, ENSG00000268357, BNIP3P25, ENSG00000276030, LINC00662, AC020905.1, UQCRFS1, URI1, AC008738.2, AC020910.2, ENSG00000221857, FXYD1, ENSG00000279619, FXYD5, HAMP, FFAR3, AC002511.1, FFAR2,
DMKN, RN7SL402P, ENSG00000267142, ZNF566-AS1, ZNF529, ZNF382, ENSG00000225975, ZNF793, ENSG00000289748, ZNF607, ENSG00000267552, WDR87, AC011465.1, PPP1R14A, TSLIG3C, ENSG00000269486, PAK4, SUPT5H, RPS29P26, ZNF780B, PLD3, CYP2S1, DMRTC2, LYPD4, CD79A,
POU2F2, ENSG00000254887, ENSG00000213904, ENSG00000236932, CEACAMP10, ZNF576, SRRM5, LYPD5, ZNF283, AC006213.2, ENSG00000267191, ZNF224, ENSG00000267173, ZNF285, CLPTM1, VASP, QPCTL, SNRPD2, PPP5C, PPP5D1P, TMEM160, SAE1, SLC8A2, CRX, AC011466.1,
CYTH2, LOC105372430, SPHK2, RPL18, DBP, CA11, HSD17B14, ENSG00000269706, RPS11, SYT3, ENSG00000274892, MIR522, CACNG6, AC245884.10, AC245128.3, PPP1R12C, DNAAF3, LOC124904795, SYT5, AC010327.5, AC010327.7, ZNF784, ZNF580, ENSG00000213014, ZFP28,
ZFP28-DT, ZNF749, ZNF211, ZNF274, A1BG-AS1, ZNF324, AC012313.9, ACP1, TMEM18, AC108488.1, AC017076.1, AC007463.1, U91324.1, ENSG00000289191, LOC124900536, LOC124906141, LOC105373432, ENSG00000229087, DDX1, MYCN, MYCNOS, ENSG00000271315, RAD51AP2, MSGN1, MIR4757,
LOC101928196, LINC01808, TTC32, ENSG00000271991, RN7SL140P, RHOB, ENSG00000290108, HS1BP3-IT1, AC012065.4, AC009228.1, ENSG00000232963, ENSG00000286829, NCOA1, CENPO, PTRHD1, ADCY3, EIF2B4, SNX17, PPM1G, NRBP1, CCDC121, GPN1, BABAM2, RBKS, YPEL5,
ENSG00000278908, RNA5SP90, EHD3, NLRC4, BIRC6, AC019127.1, ENSG00000228262, AC073218.1, RPL21P36, FEZ2, PIRAT1, ENSG00000235848, RPL7P12, TTC39DP, RNU6-851P, ENSG00000215263, ENSG00000226523, C1GALT1C1L, LINC01833, ENSG00000232696, RN7SL817P, PIGF, STON1, ENSG00000282890, RNU6-997P,
AC008280.3, RNU7-172P, CCDC88A, ENSG00000226702, ENSG00000228590, REL, REL-DT, AC016747.3, RNU6-1145P, ENSG00000289855, EHBP1-AS1, LINC00309, ENSG00000290118, ENSG00000288986, SLC1A4, RN7SL635P, LINC01797, ENSG00000224071, LINC01812, C1D, PROKR1, ANTXR1, AC092431.1, GMCL1, ENSG00000275381,
AC016700.3, AC007881.2, RNU6-542P, ENSG00000234521, ENSG00000233155, WDR54, ENSG00000159239, C2orf81, MOGS, AC005041.5, LOC124906195, AC005034.6, MTND4P25, DUXAP1, RNU6-674P, CAPG, TMEM150A, AC012511.1, POLR1A, PTCD3, RMND5A, CYTOR, ENSG00000259848, ENSG00000204670, MGAT4A,
EIF5B, LOC105373508, AC093894.1, MAP4K4, SLC9A2, ENSG00000236141, ENSG00000289498, MRPS9, TGFBRAP1, AC108058.1, ENSG00000230353, GCC2, ENSG00000216867, SLC30A6P1, AC093675.2, NDUFB4P6, AC012442.2, SLC20A1, DDX11L2, MIR4782, ENSG00000235871, ENSG00000235491, NIFKP9, CYP27C1, RNU4-48P,
RNY4P7, UGGT1, ENSG00000289982, AC012451.1, LINC01856, MED15P5, GPR148, ARHGEF4, ARHGEF4-AS1, NCKAP5-AS2, RNU6-579P, ENSG00000232474, RAB3GAP1, MANEALP1, RNA5SP105, AC114763.2, AC092620.2, ENSG00000229131, RNU6-904P, AC078882.1, AC079793.1, ENSG00000276706, AC009480.1, ENSG00000232238, AC105402.4,
RNU6-601P, AC023469.2, AC012066.2, AC012443.2, ARL6IP6, PRPF40A, DNAJA1P2, LOC107985953, MTA3P1, ENSG00000213189, ENSG00000230783, RN7SL423P, AC009487.3, SLC4A10, RNA5SP109, KCNH7-AS1, KCNH7, AC009495.2, ENSG00000236107, RN7SL813P, KLHL41, UBR3, MYO3B, ENSG00000213981, CYBRD1,
LOC105373742, LOC124906146, RAPGEF4-AS1, LOC100289479, RPL5P7, LINC01960, ENSG00000279884, WIPF1, ENSG00000289349, LNPK, HOXD9, FKBP7, CWC22, ENSG00000279559, ENSG00000223873, AC013733.1, ENSG00000260742, ENSG00000286980, AC009315.1, ENSG00000227227, RNU6-989P, MIR1245A, MIR1245B, AKAP19, MFSD6,
RNU6-959P, CAVIN2, ENSG00000226242, ENSG00000232658, LINC01821, ENSG00000230482, PLCL1, AC016746.1, SEPHS1P6, RNU6-312P, SCYL2P1, NOP58, ICA1L, RAPH1, ICOS, LOC100419685, AC016903.1, LOC105373845, ADAM23, ENSG00000231653, AC008269.1, C2orf80, KANSL1L, ERBB4, AC108066.1,
MREG, MARCHF4, AC073321.1, LINC01280, ENSG00000278004, SLC11A1, RPL23P4, AC093843.2, ENSG00000226666, AC064853.1, SCYGR4, SLC19A4P, RNA5SP121, SPHKAP, AC012070.1, CAB39, PSMD1, ENSG00000237039, NUCLEOLIN, RNU2-22P, RN7SL499P, ENSG00000277986, MIR562, AC064852.1, ATG16L1,
UGT1A4, RPL17P11, MROH2A, MSL3P1, AC005538.3, AGAP1, ASB18, AC084030.1, LINC01940, MIR4441, MIR2467, AC023787.1, GPC1-AS1, MAB21L4, THAP4, DEFB132, RBCK1, SLC52A3, AL110114.1, ENSG00000256566, RNU6-1019P, ENSG00000288577, SPEF1, CDC25B, CENPB,
ENSG00000274949, MIR103A2, MIR103B2, AL139350.1, PRNT, SLC23A2, AL121890.5, LOC124900464, TRMT6, MCM8, ENSG00000286235, ANKEF1, LOC128706665, MIR6870, SPTLC3, AL121582.1, AL160411.1, PET117, RN7SL14P, ZNF133, SMIM26, ENSG00000284776, RNA5SP477, AL121759.1, ENSG00000289431,
AL109807.1, ENSG00000279164, RNA5SP479, ENSG00000204662, GAPDHP53, RNU6-1257P, NANP, ZNF337-AS1, ENSG00000236542, FRG1BP, ID1, ENSG00000289875, ABALON, RNA5SP481, ENSG00000224452, DNMT3B, AL031668.1, ITCH, ENSG00000289720, DYNLRB1, ACSS2, CEP250, MIR1289-1, RBM39, ENSG00000289872,
AL121895.2, RN7SL156P, TLDC2, MANBAL, TGM2, AL359555.2, SNHG17, RALGAPB, MIR548O2, SNHG35, MIR6871, RN7SL615P, LOC101927159, L3MBTL1, ADA, ENSG00000243995, LOC105372630, AL021578.1, PIGT, ENSG00000229900, WFDC6, ENSG00000291238, WFDC11, WFDC13, CD40,
ELMO2, LOC100131496, RNU6-497P, CSE1L, CSE1L-DT, LINC01273, RIPOR3, RPL29P35, AL133335.2, ENSG00000228601, RPS4XP3, ENSG00000289199, ENSG00000291067, AL160410.1, GID8, AL096828.6, ENSG00000275945, ENSG00000279390, RNU6-113P, AP000432.1, AL157359.2, AP000477.1, AP000470.1, RNU6-123P, CYYR1-AS1,
ENSG00000231236, KRTAP20-4, AP000248.1, SOD1, ENSG00000234509, AP000254.2, ENSG00000229046, LOC124905012, EPCIP-AS1, LINC01426, RNU6-992P, HLCS, LOC101928398, ENSG00000232608, AF064860.1, MIR3197, ENSG00000184012, LINC00479, ABCG1, RSPH1, RSPH1-DT, AP001625.1, LINC01679, CSTB, ENSG00000289546,
ENSG00000213440, KRTAP10-4, BX322557.2, MIR6815, DIP2A, ENSG00000289421, AC006946.3, PRODHLP, ENSG00000215493, MED15, MIR649, AP000553.9, RNA5SP493, ENSG00000227710, IGLV7-46, AC244250.1, IGLV3-12, GUSBP11, SNRPD3, GGT1, LRRC75B, LOC124900481, PITPNB, ENSG00000277460, ENSG00000276150,
ENSG00000235786, ENSG00000278292, SMTN, RNF185, MIR3928, SFI1, DEPDC5, SLC5A1, Z82196.1, HMGXB4, Z82217.1, APOL3, MYH9-DT, IFT27, NCF4, ENSG00000291015, AL021707.3, AL021707.5, SYNGR1, DNAJB7, MIR1281, LRRC37A14P, ZC3H7B, POLR3H, SNU13,
SEPTIN3, TCF20, ENSG00000182057, LOC101927344, Z82243.1, UPK3A, MIR4762, PPARA, PKDREJ, CELSR1, ENSG00000288754, TBC1D22A, AL008636.1, ALG12, CRELD2, ENSG00000253049, TRNT1, SETMAR, LOC105376944, LMCD1, ENSG00000291007, SRGAP3, AC022382.2, IL17RC, ENSG00000288550,
CRELD1, ENSG00000180385, BRK1, AC034193.1, ATP2B2, AC027128.1, TIMP4, ENSG00000223398, LINC01267, ENSG00000235629, NR2C2, ENSG00000226427, MIR4270, AC090945.1, MIR563, ENSG00000224039, PLCL2, MIR3714, ENSG00000214286, ENSG00000287069, RAB5A, EFHB, RNU6-815P, ENSG00000213877, ENSG00000275227,
ENSG00000238225, RBMS3-AS1, ENSG00000235424, GLB1, TMPPE, RFC3P1, DLEC1P1, XYLB, AC092058.1, ENSG00000230757, ENSG00000223797, ENSG00000287415, RN7SKP58, NKTR, ZBTB47, ENSG00000230084, CCDC13, HIGD1A, ENSG00000280571, ACKR2, AC099329.2, ENSG00000290317, SNRK, C3orf86P, ZNF35,
KIAA1143, KIF15, EXOSC7, ZDHHC3, ENSG00000288720, LZTFL1, AC099782.2, ENSG00000288718, SETD2, ENSG00000227398, SNORD13P3, SMARCC1, WDR6, IHO1, RHOA, TCTA, ENSG00000290318, MON1A, ENSG00000232352, MAPKAPK3, IQCF1, GLYCTK, SEMA3G, ITIH3, MIR8064,
DCP1A, CACNA2D3, RNU6-1181P, RNU6-108P, ENSG00000283511, WDR53P1, FHIT, PTPRG-AS1, CADPS, LOC105377144, RN7SL418P, LOC105377155, AC112219.2, RNA5SP136, CAP1P1, ENSG00000288793, HYDINP1, AC017015.2, MIR5688, RNU6-1129P, VGLL3, ZNF654, AC109129.1, ARL13B, ENSG00000242911,
RPS18P6, ARL6, OR5H15, LINC00973, LOC124906343, ENSG00000241305, AC078828.1, TOMM70, LNP1, ENSG00000243495, ENSG00000289629, MIR548AB, ENSG00000244652, ENSG00000242759, DUBR, CIP2A, RETNLB, AC063923.2, LINC00488, ENSG00000289358, ENSG00000241257, RNU6ATAC15P, ENSG00000289069, ZBED2, ENSG00000244720,
TMPRSS7, SLC35A5, ATG3, CCDC80, ENSG00000242770, GTPBP8, AC074044.1, ATP6V1A, ENSG00000278072, IGSF11-AS1, TEX55, UPK1B, ENSG00000242613, ENSG00000240774, AC072026.2, CASR, WDR5B, WDR5B-DT, SEC22A, ADCY5, ENSG00000288806, AC022336.2, SLC41A3, SLC41A3-AS1, ZXDC,
RNA5SP138, PRR23E, ISY1, ISY1-RAB43, ENSG00000288996, PIK3R4, LOC100420298, ENSG00000249820, RNU6-1174P, NCK1, SOX14, LINC01210, MRPS22, ENSG00000241526, RNF7, ENSG00000285558, RNU6-1294P, ENSG00000289986, AC107021.1, PLSCR2, ENSG00000205412, AGTR1, MED28P2, ENSG00000240216, AC108751.4,
TM4SF4, EEF1A1P45, ENSG00000241143, ENSG00000244668, IGSF10, LINC02066, AC026347.1, ENSG00000242561, ENSG00000289885, RAP2B, AC117394.2, LINC02877, LOC124900552, SYPL1P1, ENSG00000227709, ENSG00000230457, ENSG00000240875, RN7SKP46, LXN, LINC01100, IFT80, OTOL1, ENSG00000241767, SI, ENSG00000240033,
LINC01327, SERPINI2, ENSG00000239238, AC124893.1, AC078795.2, LRRC34, LRRIQ4, ENSG00000240373, MTCO1P58, ENSG00000227440, AC068759.1, NLGN1-AS1, ANAPC15P2, RN7SKP40, RNU6-1317P, EI24P1, EI24P6, TMEM38BP1, ENSG00000288895, LINC01209, LOC124900562, RNA5SP148, ENSG00000237978, CCDC39-AS1, CCDC39,
DNAJC19, ENSG00000276074, AC125613.1, ATP11B, ENSG00000240063, ENSG00000233885, RPS3P3, DVL3, ENSG00000227509, ENSG00000288576, MIR5588, HRG, RTP1, LOC101929130, AC022498.1, FLJ42393, TPRG1, ENSG00000234076, ENSG00000223117, ENSG00000223812, LINC02028, CPN2, ENSG00000233058, MUC20, ENSG00000224614,
SMCO1, MIR4797, ENSG00000286870, RNU6-858P, ENSG00000251188, PIGG, ZNF721, AC147067.1, NSD2, CFAP99, RNU6-204P, ENSG00000274693, FAM86EP, ENSG00000253917, LINC01587, ENSG00000287331, GRPEL1, SH3TC1, ACOX3, EVA1CP1, RNA5SP154, ENSG00000242209, ENSG00000250634, AC007126.1, AC106894.1,
FAM184B, ENSG00000248515, PACRGL, ENSG00000228154, SLC34A2, MTND4LP22, MTND4P9, MTND3P5, SMIM20, LINC02261, ENSG00000286321, AC097480.1, AC068944.1, ENSG00000251182, AC093606.1, DTHD1, RELL1, TLR10, KLHL5, AC079921.2, ENSG00000231707, ENSG00000250568, MIR4802, AC108050.1, ATP8A1,
AC111198.1, RN7SKP199, GABRB1, SGCB, USP46, USP46-DT, DANCR, CLOCK, EXOC1, MRPL22P1, PPAT, SRP72, ENSG00000289393, RNU6-998P, AC019133.1, LINC02619, RPL17P19, RNA5SP527, FTLP10, ENSG00000249472, UGT2A1, SULT1B1, JCHAIN, MOB1B, MOB1B-AS1,
COX18, CXCL5, ENSG00000287037, AC025244.2, AC096759.2, CXCL10, CCDC158, ENSG00000234036, HNRNPDL, COPS4, ENSG00000213608, ABRAXAS1, RPL3P13, CDS1, SLC10A6, LOC100419572, IBSP, RNU6-907P, AC097478.1, AC097478.2, AC097478.3, SNCA, AC093810.1, AC096585.1, ENSG00000251636,
PPP3CA, PPP3CA-DT, LINC02173, DKK2, RPL34, RPL34-DT, AC107071.1, RN7SL275P, AC098798.1, ENSG00000249519, ENSG00000251483, ENSG00000251312, ENSG00000288685, FAM241A, RN7SL184P, AC104779.1, UGT8, ENSG00000228358, ENSG00000288921, SNHG8, SNORA24, SEC24D, LOC124900187, AC097173.2, ENSG00000223006,
TNIP3, TUBB4BP5, EXOSC9, CCNA2, TUBAP10, LINC02516, ENSG00000289869, LINC02615, AC082650.2, AC110751.1, PCDH18, AC131956.1, RN7SL382P, ENSG00000286320, LINC02276, IL15, GUSBP5, LSM6, ENSG00000288998, ENSG00000280219, ENSG00000279016, DCLK2, AC023424.3, MND1, TMEM131L
